microRNA set: generation of ovulation cycle rhythm
Species: Mus musculus
Database: miEAA, miRPathDB GO Biological process mature

microRNAs (2):
mmu-miR-875-5p, mmu-miR-3074-1-3p
